actin cytoskeleton
Homo sapiens, Harmonizome dataset COMPARTMENTS Text-mining Protein Localization Evidence Scores

The part of the cytoskeleton (the internal framework of a cell) composed of actin and associated proteins. Includes actin cytoskeleton-associated complexes. (Gene Ontology, GO_0015629)

Set type: cellular component
Association: protein-cellular component associations from automated text-mining of biomedical literature
Measurement: association by text-mining

Genes (1238):
TPM1, MYLK, CDC42, VCL, TNNT2, MYH6, RAC3, RAC1, GSN, DNAH8, CALM2, CALM3, CALM1, CALD1, AKT1, FN1, PFN1, EPB41, SRC, PFN4, PFN2, PXN, EZR, TNNI3, ANK1,
MYO5A, MSN, FMN1, TTN, RDX, CASR, CTTN, DNM2, WAS, SPTB, MYL12A, VASP, CDH1, ACTG1, FSCN1, DMD, MYOG, MYO6, MYH9, TJP1, MYH7, MYOD1, MYBPC3, SLC25A16, ACTB,
MYO1A, FLNA, PPP1R12A, PLS1, PLEK, LIMK1, CDH5, NEB, MB, MYBPC1, MYO1C, RAC2, MYO1E, SRF, MYL2, ACTN4, MGAM, ROCK1, MYLK3, MYH2, MARCKS, PAK1, MCF2, NEXN, OCLN,
TMOD4, MYH11, ZYX, MYBPC2, MYO7A, FSCN3, FSCN2, ARHGAP35, ACTA1, ALB, ILK, IQGAP1, DBN1, MYH1, DCTN1, CDH2, SAR1A, RAP2B, ARF3, TAGLN, SPTAN1, RAB1B, PKN1, MYO1B, MYF5,
MYO10, RHOB, ROCK2, ROCK1P1, SPTA1, INS, TGFB1, CRK, ANLN, VAV1, UTRN, PTH, SEBOX, AFDN, CFL1, ARHGAP1, NPPA, TMSB4X, CD44, CTNNB1, MYL3, ACTR2, WASL, CAST, SLC4A1,
TNS1, PALLD, TMOD1, MYOM2, TPM2, MYL1, NPHS1, ARHGDIA, ACTC1, ICAM1, DIAPH3, CASP3, ACTN2, DNASE1, NHERF1, CARS1, DSTN, ACTN1, LIMK2, MYH10, SSH1, PPP1R14A, BAIAP2, GJA1, MYL6,
STARD13, ARHGAP18, TUBA1A, JUN, RND3, GATA4, ARF6, HRAS, EPS8, BCAR1, FYN, MMP2, NECTIN1, CXCL12, TNF, EGFR, ESPN, JUP, CSN1S1, MYH3, SYNPO, CFL2, FBXO32, TPM3, IGF1,
CTNND1, MYOCD, TIAM1, DAAM1, SMTN, PYGL, NGF, MYF6, ARHGEF7, PYGB, PYGM, PTPN11, MYO9B, SCIN, SEPTIN5, DMTN, CD2AP, UNC45B, ITGB3, ANXA2, DAG1, MLC1, FLNC, ANK3, ITGB8,
ARPC3, ALPP, SYN1, ALPG, GAPDH, ALPL, NPSR1, MAPK14, FLNB, PAX7, FHOD1, MSTN, SPTBN1, RTKN, ITGB6, PFKM, ITGB4, PTK2, MYO1D, ITGB2, MMP9, ITGB7, GYPE, TJP2, SDC4,
CS, PTPN12, DCTN2, S100A4, CD4, SYNE1, TLN1, MYO15A, PTPN3, CARMIL1, ZHX2, MYH4, WDR1, MACF1, CAV1, ITGA2B, SYK, MBTPS1, GRB2, ANK2, DOCK1, GSTA4, GSTA2, VAV2, EVL,
SVIL, GSTA3, GSTA1, NF2, DAPK3, NOS3, MYO3A, PTPA, WASHC1, TNNT1, ACTG2, ACTA2, PLS3, PTPRD, CDKN2A, WASH7P, POTEF, PAK4, NPPB, VEGFA, WASH6P, MAP2, FGF2, NEBL, CAPN2,
HSP90AA1, EPB41L1, ITGB1, KLHL2, ADD2, TF, AMPH, MYL9, MYH8, CSRP3, ACT, CBL, CDK5, CSK, PTEN, ALYREF, POTEI, MYO1F, NCK1, CORO1A, GC, F2R, MAPK8, DSP, MAPT,
HIP1R, VCAM1, CNN1, CCN2, PPP1R9B, LIMA1, ACTR3, MYO5B, MTOR, ITGAM, ARPC2, PKLR, ADD1, NCK2, FMN2, MYO18A, KNG1, CCDC88A, PARP1, PKM, RAPH1, SWAP70, DECR1, ATP11A, EPB41L2,
PLCG1, GFAP, NPHS2, SEMA3A, HCK, SELL, ARHGEF1, PSTPIP1, TRIP10, DES, FOS, RASA1, MYOM1, FMNL1, SH3PXD2A, RND1, DOCK5, IL1B, TMOD3, DBNL, NCKAP1, CCND1, SMAD2, ARHGAP24, ECT2,
MYO5C, MYBPH, RAB27A, WASF3, EDN1, MLPH, MYOC, LCK, IQGAP2, MAPK3, HSPA4, MAPKAPK2, NHERF2, TJP3, MPG, FABP3, BCR, INSR, CLDN1, DIAPH1, GAS2, VILL, MYH13, MAP1B, FGF1,
DLC1, ARPC5, TMSB10, MEF2C, PTPRN2, WIPF3, SPTBN2, TNC, MYO18B, CLIP1, SPP1, CLDN7, MAP4, PARD6A, ADCY2, SHROOM3, RHOQ, MYEF2, MRTFA, CORO1C, PTHLH, ACE, BAG2, CCL2, ATP2A2,
CGN, CXCL8, RALA, TP53, POMC, DIAPH2, PLAU, PLN, VWF, LYN, MEF2A, ARHGEF2, GIT1, ARHGEF18, AQP2, INF2, FERMT1, COBL, MARCKSL1, LCP2, CD34, KRT8, ARHGEF6, DOCK2, PVALB,
RACGAP1, SH3PXD2B, MYRF, OBSCN, CAMK2G, PDGFB, RPS6KB1, TRPC6, HSPB6, ACP3, EPHA4, STAT3, CDH23, SPTBN4, ANXA1, CD47, ANXA5, FYB1, TLN2, SERPINA4, RND2, GYPC, MICALL2, MMP14, MYOT,
DST, F8, C5AR1, TRPC1, MYH7B, TNNT3, ITGA5, BAG1, NCKIPSD, NFATC1, APBB1IP, USH1C, SLC3A2, ITK, CCL19, PLA2G1B, PRKD1, BDNF, TYRO3, UNC45A, PPP1CB, MYLK2, KRT18, FTL, CRYAB,
HBA2, RHOU, CALCA, FTH1, JMY, FLII, AHNAK, ISL1, MBP, ITPKA, THY1, COTL1, PTK2B, ADD3, HBA1, RHOD, EEF1A1, PARVA, TG, WHAMM, SELPLG, GRP, EPS15, TRIOBP, PTCH1,
NECTIN2, SMAD3, PHACTR1, CDH11, PLG, CDK1, NRAS, NCAM1, EEF1A1P6, ABI1, PCNA, SYNPO2, BMP2, GNAQ, MYL11, EFNA1, TPI1, LRPAP1, SDC2, MYL6B, EPHB3, AKAP12, SPARC, WIPF1, MYL12B,
GRIA1, TMOD2, ESR1, SELE, KRAS, CRKL, TBX5, PI3, TESK1, CAPZB, ERBB2, AMOT, IRS1, NGEF, PPM1M, CKM, PLEK2, MET, VAV3, MYO3B, AK1, ATE1, SELP, LYZ, CRP,
PPP1CA, SHROOM2, CA3, PSMC6, ARF1, NFAT5, ITSN1, MAPK1, CSF1, GLB1, MYH14, RAB13, CLIC5, LMNA, ITGA4, SHH, NKX2-5, SDC1, ITGA2, FLOT2, PARVB, TNS2, MARK2, PPP1R18, ANXA6,
MAP2K1, PPARG, CCL21, ACHE, EFNA2, IL6, THBS1, CCK, CADM1, CTNNA1, RRAS, ICAM2, FXYD5, LMO7, HSPA8, CCR7, HGF, ITGAL, AVP, SGCA, CTSK, PIK3C2A, TIMP1, VDR, GPRC6A,
PTGS2, MPRIP, FMNL2, DNTT, PAFAH1B1, CSNK2A1, CTSD, PLD2, ITGAV, LEP, ARHGEF12, NES, MSH6, CNN3, VEZT, ARPC1A, PDCL3, DAP, FGF7, CORO1B, LSP1, HDAC6, DNM1, TRPM7, FNBP1,
APC, FRMD7, ABL1, PGM5, CLMP, SEPTIN7, SEPTIN2, EEA1, TNNI1, ABL2, CXCR2, TWF2, IFNG, PIK3CA, ACKR1, ARHGAP31, TPM4, SOD2, CYFIP2, FERMT2, EEF2, JAK2, PCDH15, NCKAP1L, NFASC,
ZFPM1, MYO9A, DOCK8, CTNS, TFRC, MTSS1, FPR1, LDB3, NRCAM, WNT5A, MYPN, WIPF2, PDLIM3, GRM1, SOX9, RAP1A, KPTN, KALRN, SORBS1, GAP43, TGFB2, PAX3, TRIP6, TSPO, S1PR2,
ASAP1, PIP5K1C, REN, RASD1, S100A10, IGHV1-2, BAX, RAVER1, PAK3, TLR4, PGK1, CAT, BTK, BAIAP2L1, SYNE3, CAPG, RET, ENO3, ARHGAP5, CYTH1, CAV3, HIP1, MYO1H, DAPP1, ELMO1,
RAB8A, DOCK6, S100A6, DYRK1A, F11R, HTT, LATS1, SMURF1, CCR1, OPHN1, EPHA2, GRIN2B, CLDN5, EPB42, TRPC4, CAMK2B, FLOT1, CDKN1A, PPP1R16A, CASP8, KIF23, SYP, GMFG, CCL3, EDA,
ACAN, SIRPA, LASP1, SNORA29, ACTR1A, MYO19, ICAM3, HSPB1, LPP, MAPK11, CFTR, CX3CL1, CYTH2, LPO, ADRB2, TES, IRX4, PLK1, CD9, PPP1R12B, OCRL, EPB41L3, KDR, NF1, BMP4,
PLXNB1, IQGAP3, RAB10, RICTOR, LMOD1, ARHGEF11, BGLAP, RNASEH2A, AMOTL2, DYNC1H1, IL2, MMP1, SGCG, FARP1, YIPF1, DPYSL2, DMPK, GAST, TNNI2, ARHGEF25, GSK3B, RBSN, S100A1, ACKR5, VCAN,
EMD, MAP4K5, AKAP13, KRT19, NDUFB11, MYOM3, PDGFRB, ITPA, WNT3A, TPBG, MYOZ1, SI, MYO7B, PPP3CA, LAMP1, ADM, WT1, IL1A, HCLS1, EFS, CSF2, NOTCH1, STK38, IDH2, CASK,
CA2, GOLPH3, CD79A, DAPK1, PRF1, PAK2, FCGR2A, NUAK2, ESAM, INPPL1, SUCLG2, PDLIM1, PPP2CA, GDF15, S100B, RIPK4, RHOF, PRKN, MYH15, CTSB, CTSS, CCR5, FHL2, NUMB, ARHGAP32,
CRYAA, CORO7, DCN, HK1, MAPKAPK5, HMGCR, GOT2, LCP1, STK4, EPHB4, SEPTIN9, KRT77, SRGAP2, ATP2A1, CNTN1, SCARB1, AMPD1, L1CAM, ODC1, CALB1, PPP1R12C, CAPN3, CALR, TLK1, ITPR1,
EGR1, AMOTL1, FMNL3, CASQ2, CXCR1, CD36, PSD, PLEKHG6, DNAH5, DNAH14, DNAH12, CXCR4, WHRN, PTS, PF4, RAB3D, ITPR3, ENO2, GIT2, SORBS2, SNTB2, LAT, TGFB3, PARVG, ABLIM3,
KANK1, SSH3, NET1, CEACAM1, STAU1, PGF, AMPD3, JAG2, CXCL9, EHBP1, PPP3CC, SPTBN5, RACK1, TIMP2, GIPC1, CSF1R, UBB, UBC, CLIC4, CD68, CASQ1, CTSL, SSH2, TNK2, WNT11,
CRIP2, ENAH, SEMA3F, SHROOM1, MEF2D, CDK2, PPP2CB, RAPGEF1, TRPV4, KIRREL1, SOS1, RAB40AL, PPP1CC, YWHAB, PKD1, ARHGEF5, MICAL1, GAS2L3, ARHGAP9, EIF4EBP1, NTN1, AR, NUMA1, CAV2, UBE2H,
SCARB2, DENND1C, MPO, DNAH9, TAGLN3, PRKD3, CAPZA3, SDF4, ARAP2, PPP3CB, RAPGEF3, PLAT, TGM1, ABLIM2, MERTK, ADAM12, FOXO1, NPS, SLC4A3, RPS27A, PRP4K, CD151, KLF5, S100A11, TGFBR1,
HNF4A, CHN1, NOX4, RUNX2, RELN, CTRL, RAB11A, STX4, SRCIN1, INPP5D, LGALS3, EXOC7, FGD4, AVIL, KRT5, PCSK9, CDK4, COL18A1, KRT14, EHD2, BRWD1, LMOD2, STK25, EXOC3, MAPK9,
SPIRE1, SFTPA1, SGCD, SH3RF1, CD81, EDNRA, PPP6C, RAB35, MPP3, LAMB2, ITPKB, LGALS1, CKMT2, ERMN, CALB2, CIB1, PPP5C, CCN1, EPHB2, TNS3, ANTXR1, IGF2, AFAP1, RALB, MAP4K1,
F2, IQSEC2, CALCR, MS4A3, LARP6, CKB, CSRP2, SACS, PACSIN2, SRGAP3, AK6, DCD, DAB2, TNFRSF1A, LDHA, TCAP, F2RL1, GAS2L1, SHANK3, PDLIM4, DAAM2, CDKN1C, CCNB1, ARC, MMP13,
NT5E, HES3, GRK1, PLCD1, ARHGAP29, MISP, LAMA2, CCR2, SMTNL1, NRP1, PAG1, PFDN4, CDC42BPA, ARHGAP17, CDC42BPB, PLXNA1, S100A2, PPEF1, GNA11, CYFIP1, CHRDL1, INPP5A, GPI, PPP4C, AQP1,
PCDH11Y, DOCK3, BBS2, ALDOA, CDK14, GDNF, RHO, NMS, NME2, FANCB, HLA-C, ARHGEF3, PLD1, PNMA2, MYO16, EPS8L2, PFN3, SYN2, PCDH11X, MIR145, G6PD, STK11, LCN2, FABP9, IGF1R,
SLA2, YWHAQ, PTPN1, RYR1, VPREB1, ABLIM1, EPHA1, NELFCD, SMAD4, CAPNS1, CSRP1, NSF, ACTBL2, ADRB1, GNA15, PAM, CLDN3, LPXN, SPRY1, NRG1, FGFR2, IBSP, EFNB2, CNN2, EIF4E,
TNFSF11, SRRM1, AMPD2, DGKA, USP19, POU3F4, HSPG2, PIK3CB, SPATA13, CR1, FGD1, CAPN1, MAPRE1, MTMR1, CPAMD8, SH3GL2, KLHL1, CDKN1B, ARHGAP44, CD99, BASP1, PLEKHA2, PACSIN1, BIN1, PPM1G,
RALGDS, CARD17P, CLDN4, ARHGEF19, ID1, CLEC9A, COL1A1, ARAP3, RAB27B, NISCH, GAN, GRB7, PKD2, PPFIA1, PTPRQ, ATR, BMP7, POF1B, PDK4, TTC9, TRIM32, STIM1, DVL2, RHOA, RPTOR,
KCNA5, CREB1, FHL1, DDAH2, FERMT3, COX5A, SIX1, STX2, PTPRN, TNFRSF14, CTTNBP2, RILPL2, SERPINE1, FHOD3, DYSF, GRID2IP, CD247, CABIN1, PTPN13, TRPC3, SYN3, MRTFB, FCGR1A, S1PR1, EEIG1,
DCC, FGR, SMG9, HSP90AB2P, MORN4, ARL14, HSPD1, LPAR5, LAYN, KAT2B, RHAG, HLA-B, VIL1, CD55, CORO2A, ELANE, DCTN4, MIR197, ZW10, DCTN3, DVL1, SYNM, CAP1, SEPTIN6, MYO1G,
HOMER2, PPFIBP1, CD69, ABR, DPP4, TGFBR2, PTPRA, WNT1, SMAD7, PPP1R9A, LTF, ARHGAP22, PLCE1, PLK4, BGN, CDK20, GPHN, EVPL, OR2A4, AURKB, DOCK10, GJB1, NMUR2, CTNND2, BCL2L1,
PABPC4L, KLHL5, EHBP1L1, RAP1GAP, HLA-E, CASP9, RPS6, PAX2, FGFR1, KIDINS220, CNBP, NOX1, GCG
